# canonical glycolysis (GO:0061621)

Organism: Homo sapiens
Source: miEAA, GO Annotations indirect mature

microRNAs (498):
hsa-miR-4789-3p, hsa-miR-3941, hsa-miR-636, hsa-miR-424-5p, hsa-miR-4270, hsa-miR-2277-3p, hsa-miR-6890-3p, hsa-miR-6077, hsa-miR-6509-3p, hsa-miR-4264, hsa-miR-302b-3p, hsa-miR-6130, hsa-miR-122-5p, hsa-miR-3126-5p, hsa-miR-4726-3p, hsa-miR-658, hsa-miR-3163, hsa-miR-1321, hsa-miR-1324, hsa-miR-6893-5p, hsa-miR-5194, hsa-miR-4284, hsa-miR-497-5p, hsa-miR-5088-3p, hsa-miR-4455,
hsa-miR-6134, hsa-miR-3180, hsa-miR-4487, hsa-miR-15b-5p, hsa-miR-520d-5p, hsa-miR-222-5p, hsa-miR-3144-5p, hsa-miR-7108-3p, hsa-miR-373-3p, hsa-miR-6811-3p, hsa-miR-218-5p, hsa-miR-362-3p, hsa-miR-548a-5p, hsa-miR-603, hsa-miR-520d-3p, hsa-miR-196a-5p, hsa-miR-149-3p, hsa-miR-503-5p, hsa-miR-944, hsa-miR-4485-5p, hsa-miR-6724-5p, hsa-miR-6891-3p, hsa-miR-4286, hsa-miR-6754-5p, hsa-miR-576-5p,
hsa-miR-548am-3p, hsa-miR-6127, hsa-miR-4285, hsa-miR-548au-5p, hsa-miR-512-3p, hsa-miR-6882-3p, hsa-miR-4744, hsa-miR-5683, hsa-miR-409-3p, hsa-miR-5589-3p, hsa-miR-193b-3p, hsa-miR-143-5p, hsa-miR-548ap-5p, hsa-miR-15a-5p, hsa-miR-520e-3p, hsa-miR-6883-5p, hsa-miR-936, hsa-miR-4713-5p, hsa-miR-3133, hsa-miR-6852-3p, hsa-miR-6887-3p, hsa-miR-570-3p, hsa-miR-4510, hsa-miR-6875-5p, hsa-miR-365b-3p,
hsa-miR-6830-5p, hsa-miR-4652-5p, hsa-miR-6764-5p, hsa-miR-1307-3p, hsa-miR-548ay-5p, hsa-miR-5787, hsa-miR-4681, hsa-miR-302e, hsa-miR-3908, hsa-miR-526b-3p, hsa-miR-302c-3p, hsa-miR-4466, hsa-miR-3189-5p, hsa-miR-6512-5p, hsa-miR-548ae-5p, hsa-miR-150-5p, hsa-miR-17-3p, hsa-miR-7156-5p, hsa-miR-320a-3p, hsa-miR-375-3p, hsa-miR-6740-3p, hsa-miR-548h-5p, hsa-miR-1229-3p, hsa-miR-365a-3p, hsa-miR-548am-5p,
hsa-miR-522-3p, hsa-miR-558, hsa-miR-6845-3p, hsa-miR-1343-3p, hsa-miR-4287, hsa-miR-4524a-3p, hsa-miR-2861, hsa-miR-4537, hsa-miR-559, hsa-miR-1914-3p, hsa-miR-4640-3p, hsa-miR-2116-3p, hsa-miR-3692-3p, hsa-miR-520f-3p, hsa-miR-1226-3p, hsa-miR-2467-3p, hsa-miR-4728-5p, hsa-miR-93-5p, hsa-miR-6779-5p, hsa-miR-4758-3p, hsa-miR-1304-3p, hsa-miR-3934-5p, hsa-miR-4736, hsa-miR-6499-3p, hsa-miR-548j-5p,
hsa-miR-657, hsa-miR-627-3p, hsa-miR-98-5p, hsa-miR-6801-3p, hsa-miR-4509, hsa-miR-561-5p, hsa-miR-92b-5p, hsa-miR-548x-3p, hsa-miR-6835-3p, hsa-miR-6887-5p, hsa-miR-5589-5p, hsa-miR-423-5p, hsa-miR-4667-3p, hsa-miR-4498, hsa-miR-486-3p, hsa-miR-5585-5p, hsa-miR-4495, hsa-miR-6862-5p, hsa-miR-548i, hsa-miR-6820-5p, hsa-miR-25-5p, hsa-miR-331-3p, hsa-miR-6776-5p, hsa-miR-4504, hsa-miR-27b-5p,
hsa-miR-4731-5p, hsa-miR-20a-5p, hsa-miR-3667-5p, hsa-miR-372-3p, hsa-miR-3136-3p, hsa-miR-141-3p, hsa-miR-125a-3p, hsa-miR-3648, hsa-miR-1913, hsa-let-7b-5p, hsa-miR-548b-5p, hsa-miR-4688, hsa-miR-4492, hsa-miR-3714, hsa-miR-651-3p, hsa-miR-4263, hsa-miR-2117, hsa-miR-16-5p, hsa-miR-5681a, hsa-miR-3191-3p, hsa-miR-6878-3p, hsa-miR-5580-3p, hsa-miR-3160-3p, hsa-miR-8080, hsa-miR-4533,
hsa-miR-542-3p, hsa-miR-199b-3p, hsa-miR-675-5p, hsa-miR-6785-5p, hsa-miR-4524a-5p, hsa-miR-4667-5p, hsa-miR-8054, hsa-miR-3177-3p, hsa-miR-6808-5p, hsa-miR-6801-5p, hsa-miR-5193, hsa-miR-939-3p, hsa-miR-646, hsa-miR-4645-3p, hsa-miR-335-5p, hsa-miR-190a-3p, hsa-miR-152-5p, hsa-miR-196b-3p, hsa-miR-92b-3p, hsa-miR-548j-3p, hsa-miR-520a-3p, hsa-miR-5196-5p, hsa-miR-6804-5p, hsa-miR-4757-5p, hsa-miR-3686,
hsa-miR-6852-5p, hsa-miR-4646-3p, hsa-miR-4632-3p, hsa-miR-5011-5p, hsa-miR-6516-5p, hsa-miR-181b-5p, hsa-miR-4797-3p, hsa-miR-6773-5p, hsa-miR-595, hsa-miR-4638-5p, hsa-miR-143-3p, hsa-miR-4765, hsa-miR-548av-5p, hsa-miR-4512, hsa-miR-3689a-3p, hsa-miR-7114-5p, hsa-miR-548at-3p, hsa-miR-497-3p, hsa-miR-4433a-5p, hsa-miR-483-5p, hsa-miR-106b-5p, hsa-miR-6772-3p, hsa-miR-6810-3p, hsa-miR-548ab, hsa-miR-548c-3p,
hsa-miR-125a-5p, hsa-miR-198, hsa-miR-3166, hsa-miR-149-5p, hsa-miR-4253, hsa-miR-548ao-5p, hsa-miR-548d-5p, hsa-miR-877-3p, hsa-miR-6079, hsa-miR-5681b, hsa-miR-504-3p, hsa-miR-19b-3p, hsa-miR-6778-5p, hsa-miR-218-2-3p, hsa-miR-6721-5p, hsa-miR-7843-3p, hsa-miR-18a-3p, hsa-miR-3609, hsa-miR-125b-5p, hsa-miR-6758-3p, hsa-miR-1199-3p, hsa-miR-744-5p, hsa-miR-4747-5p, hsa-miR-764, hsa-miR-568,
hsa-miR-26b-3p, hsa-miR-376b-3p, hsa-miR-7-5p, hsa-miR-4707-3p, hsa-miR-548c-5p, hsa-miR-4302, hsa-miR-3944-5p, hsa-miR-17-5p, hsa-miR-1250-3p, hsa-miR-340-3p, hsa-miR-4743-3p, hsa-miR-153-5p, hsa-miR-93-3p, hsa-miR-3688-3p, hsa-miR-302a-3p, hsa-miR-6840-3p, hsa-miR-548o-5p, hsa-miR-195-5p, hsa-miR-199a-5p, hsa-miR-548l, hsa-miR-6888-3p, hsa-miR-4279, hsa-miR-30a-5p, hsa-miR-6749-3p, hsa-miR-6772-5p,
hsa-miR-3184-5p, hsa-miR-548ay-3p, hsa-miR-597-3p, hsa-miR-6838-3p, hsa-miR-4505, hsa-miR-6744-3p, hsa-miR-19a-3p, hsa-miR-532-3p, hsa-miR-548ah-3p, hsa-miR-8089, hsa-miR-4697-3p, hsa-miR-6742-3p, hsa-miR-6799-5p, hsa-miR-6078, hsa-miR-96-5p, hsa-miR-5680, hsa-miR-103b, hsa-miR-6810-5p, hsa-miR-6807-5p, hsa-miR-6743-5p, hsa-miR-548aq-3p, hsa-miR-204-5p, hsa-miR-212-5p, hsa-miR-548k, hsa-miR-425-5p,
hsa-miR-4536-3p, hsa-miR-382-3p, hsa-miR-6741-5p, hsa-miR-6790-3p, hsa-miR-520h, hsa-miR-5692a, hsa-miR-4669, hsa-miR-3924, hsa-miR-137-3p, hsa-miR-4771, hsa-miR-4739, hsa-miR-3689b-3p, hsa-miR-6507-3p, hsa-miR-455-3p, hsa-miR-548n, hsa-miR-609, hsa-miR-222-3p, hsa-miR-4501, hsa-miR-663b, hsa-miR-22-3p, hsa-miR-6072, hsa-miR-4269, hsa-miR-3657, hsa-miR-548as-5p, hsa-miR-548t-5p,
hsa-miR-1915-3p, hsa-miR-6816-5p, hsa-miR-3180-3p, hsa-miR-425-3p, hsa-miR-140-3p, hsa-miR-548aj-3p, hsa-miR-324-3p, hsa-miR-3184-3p, hsa-miR-1295b-3p, hsa-miR-8485, hsa-miR-182-3p, hsa-miR-6851-5p, hsa-miR-7106-5p, hsa-miR-376a-3p, hsa-miR-6838-5p, hsa-miR-6129, hsa-miR-3646, hsa-miR-484, hsa-miR-548bb-5p, hsa-miR-642a-5p, hsa-miR-155-5p, hsa-miR-548b-3p, hsa-miR-762, hsa-miR-1251-3p, hsa-miR-6738-5p,
hsa-miR-1908-3p, hsa-miR-3677-5p, hsa-miR-5699-5p, hsa-miR-5092, hsa-miR-605-3p, hsa-miR-548ak, hsa-miR-548aq-5p, hsa-miR-5693, hsa-miR-5001-5p, hsa-miR-619-5p, hsa-miR-4694-3p, hsa-miR-1296-5p, hsa-miR-6741-3p, hsa-miR-4433b-5p, hsa-miR-6734-3p, hsa-miR-548az-5p, hsa-miR-199a-3p, hsa-miR-3613-3p, hsa-miR-3689d, hsa-miR-181a-2-3p, hsa-miR-106a-5p, hsa-miR-127-5p, hsa-miR-548ah-5p, hsa-miR-23b-3p, hsa-miR-6751-3p,
hsa-miR-30b-3p, hsa-miR-4749-3p, hsa-miR-4790-3p, hsa-miR-4763-3p, hsa-miR-6735-3p, hsa-miR-128-3p, hsa-miR-630, hsa-miR-7851-3p, hsa-miR-548ar-5p, hsa-miR-6873-5p, hsa-miR-142-5p, hsa-miR-92a-3p, hsa-miR-4700-5p, hsa-miR-1277-5p, hsa-miR-20b-5p, hsa-miR-548ae-3p, hsa-miR-4764-5p, hsa-miR-4772-3p, hsa-miR-3650, hsa-miR-3689c, hsa-let-7f-2-3p, hsa-miR-6760-5p, hsa-miR-1185-1-3p, hsa-miR-4319, hsa-miR-5590-3p,
hsa-miR-6795-5p, hsa-miR-6082, hsa-miR-4524b-3p, hsa-miR-548e-5p, hsa-miR-2276-5p, hsa-miR-6780a-5p, hsa-miR-3202, hsa-miR-6734-5p, hsa-miR-432-3p, hsa-miR-1252-5p, hsa-miR-4756-5p, hsa-miR-186-5p, hsa-miR-4273, hsa-miR-1273h-5p, hsa-miR-548w, hsa-miR-329-3p, hsa-miR-4685-3p, hsa-miR-589-5p, hsa-miR-6770-5p, hsa-miR-490-3p, hsa-miR-1273h-3p, hsa-miR-203a-3p, hsa-miR-10a-5p, hsa-miR-5692c, hsa-miR-3907,
hsa-miR-548at-5p, hsa-miR-615-3p, hsa-miR-3978, hsa-miR-6827-3p, hsa-miR-5692b, hsa-miR-6515-3p, hsa-miR-8075, hsa-miR-134-3p, hsa-miR-186-3p, hsa-miR-10b-5p, hsa-miR-6733-3p, hsa-miR-181d-5p, hsa-miR-769-5p, hsa-miR-6514-5p, hsa-miR-6133, hsa-miR-6783-3p, hsa-miR-4741, hsa-miR-1248, hsa-miR-6865-3p, hsa-miR-302d-3p, hsa-miR-26b-5p, hsa-miR-6506-5p, hsa-miR-4687-3p, hsa-miR-200a-3p, hsa-miR-3192-5p,
hsa-miR-5582-3p, hsa-miR-548ad-5p, hsa-miR-3185, hsa-miR-610, hsa-miR-1260b, hsa-miR-4524b-5p, hsa-miR-183-5p, hsa-miR-548ax, hsa-miR-4796-3p, hsa-miR-1233-5p, hsa-miR-520b-3p, hsa-miR-324-5p, hsa-miR-524-5p, hsa-miR-7845-5p, hsa-miR-4675, hsa-miR-4799-5p, hsa-miR-3909, hsa-miR-3129-5p, hsa-miR-378a-3p, hsa-miR-7112-5p, hsa-miR-4257, hsa-miR-144-3p, hsa-miR-1537-3p, hsa-miR-4268, hsa-miR-4448,
hsa-miR-224-3p, hsa-miR-3665, hsa-miR-1207-5p, hsa-miR-5701, hsa-miR-548y, hsa-miR-3196, hsa-miR-1199-5p, hsa-miR-4789-5p, hsa-miR-6892-3p, hsa-miR-4441, hsa-miR-423-3p, hsa-miR-6715b-5p, hsa-miR-940, hsa-miR-330-5p, hsa-miR-520g-3p, hsa-miR-99b-5p, hsa-miR-7155-3p, hsa-miR-5089-5p, hsa-miR-520c-3p, hsa-miR-5186, hsa-miR-1185-2-3p, hsa-miR-519d-3p, hsa-miR-4446-3p
